# bundling

Organism: Homo sapiens
Source: Harmonizome dataset GeneRIF Biological Term Annotations
Set type: biological term
Association: gene-biological term associations from literature-supported statements describing functions of genes
Measurement: association by literature curation

Genes (28):
- ACTA1 (actin alpha 1, skeletal muscle)
- ACTN4 (actinin alpha 4)
- ANTXR1 (ANTXR cell adhesion molecule 1)
- APC (APC regulator of Wnt signaling pathway)
- BAIAP2 (BAR/IMD domain containing adaptor protein 2)
- CDC42 (cell division cycle 42)
- CDK5RAP3 (CDK5 regulatory subunit associated protein 3)
- CSRP3 (cysteine and glycine rich protein 3)
- DCTN1 (dynactin subunit 1)
- EEF1A1 (eukaryotic translation elongation factor 1 alpha 1)
- EPS8 (EGFR pathway substrate 8, signaling adaptor)
- FHL2 (four and a half LIM domains 2)
- FHOD1 (formin homology 2 domain containing 1)
- FSCN1 (fascin actin-bundling protein 1)
- LCP1 (lymphocyte cytosolic protein 1)
- MAPRE1 (microtubule associated protein RP/EB family member 1)
- MAPRE3 (microtubule associated protein RP/EB family member 3)
- MAPT (microtubule associated protein tau)
- MTBP (MDM2 binding protein)
- NUMA1 (nuclear mitotic apparatus protein 1)
- PRC1 (protein regulator of cytokinesis 1)
- RRBP1 (ribosome binding protein 1)
- SEPTIN11 (septin 11)
- SEPTIN7 (septin 7)
- SEPTIN9 (septin 9)
- TNF (tumor necrosis factor)
- USP6NL (USP6 N-terminal like)
- VASP (vasodilator stimulated phosphoprotein)
